Relations of Homo sapiens HSP90AA4P in curated interaction databases, through Pathway Commons

HSP90AA4P interacts with AKT3 (IntAct) [PMID 28514442]; AURKB (IntAct) [PMID 28514442]; AURKC (IntAct) [PMID 28514442]; CCDC117 (IntAct) [PMID 28514442]; CDK13 (IntAct) [PMID 28514442]; CDK7 (IntAct) [PMID 28514442]; CDK9 (IntAct) [PMID 28514442]; CDKL2 (IntAct) [PMID 28514442]; DLD (IntAct) [PMID 29128334]; DLST (IntAct) [PMID 29128334]; DNM1L (IntAct) [PMID 29128334]; FGB (IntAct) [PMID 28514442]; FYN (IntAct) [PMID 28514442]; LATS2 (IntAct) [PMID 32707033]; LIMK2 (IntAct) [PMID 32707033]; MAP2K2 (IntAct) [PMID 28514442]; MAP3K6 (IntAct) [PMID 28514442]; NDUFA4L2 (IntAct) [PMID 28514442]; NT5DC1 (IntAct) [PMID 28514442]; PNPLA5 (IntAct) [PMID 28514442]; PRICKLE3 (IntAct) [PMID 28514442]; PSKH2 (IntAct) [PMID 28514442, 32707033]; RAPGEF5 (IntAct) [PMID 28514442]; RIPK4 (IntAct) [PMID 26972000]; RPS6KA5 (IntAct) [PMID 28514442].
HSP90AA4P interacts with SDHA (IntAct) [PMID 29128334]; SLC48A1 (IntAct) [PMID 28514442]; SMG8 (IntAct) [PMID 28514442]; SMOC1 (IntAct) [PMID 28514442]; SOAT1 (IntAct) [PMID 29128334]; STIP1 (IntAct) [PMID 28514442]; STK11 (IntAct) [PMID 28514442]; STK32C (IntAct) [PMID 28514442]; STK35 (IntAct) [PMID 28514442]; TMOD4 (IntAct) [PMID 28514442]; TRABD (IntAct) [PMID 28514442]; VDAC1 (IntAct) [PMID 29128334]; YES1 (IntAct) [PMID 28514442].